GO term: metalloendopeptidase activity
Species: Schizosaccharomyces pombe
Database: Gene Ontology annotations
Description: Catalysis of the hydrolysis of internal, alpha-peptide bonds in a polypeptide chain by a mechanism in which water acts as a nucleophile, one or two metal ions hold the water molecule in place, and charged amino acid side chains are ligands for the metal ions.
Identifier: GO:0004222
Parent terms: is a endopeptidase activity; is a metallopeptidase activity
Aspect: molecular function
Evidence codes: IBA biological aspect of ancestor; IEA electronic annotation; ISM sequence model; ISO sequence orthology; ISS sequence or structural similarity

Genes annotated directly (8):
- qcr1 (MPP complex beta subunit Qcr1): enables, IEA; ISO; ISS
- wss1 (DNA repair WLM domain metallopeptidase Wss1): enables, ISO
- cym1 (metalloendopeptidase): enables, IBA
- atp23 (peptidase Atp23): enables, IEA; ISO (has input atp6; occurs in mitochondrial intermembrane space; part of mitochondrial protein processing) PMID:17135288
- sdd3 (metallopeptidase): enables, ISM
- mmp2 (endopeptidase catalytic subunit): enables, ISS
- yme1 (i-AAA protease Yme1): enables, IEA
- mmp1 (endopeptidase catalytic subunit): enables, ISS

Genes annotated directly: enables, IEA; IBA (7):
- rce1 (CAAX prenyl protease)
- oma1 (metallopeptidase Oma1)
- iph1 (metallopeptidase)
- yta12 (m-AAA protease Yta12)
- oct1 (peptidase Oct1)
- mde10 (ADAM family peptidase Mde10)
- ste24 (zinc metalloprotease Ste24)

Shown not to apply (1):
- mas2 (putative MPP complex alpha subunit Mas2): enables, ISS PMID:9737975
